Heart Rate
Homo sapiens, Harmonizome dataset DisGeNET Gene-Phenotype Associations

The number of times the HEART VENTRICLES contract per unit of time, usually per minute. (Experimental Factor Ontology, EFO_0004326)

Link: https://www.disgenet.org/browser/0/1/0/C0018810
Set type: phenotype
Association: gene-phenotype associations curated from genetic association studies
Measurement: genetic association by data aggregation from genome-wide association and other genetic association studies

Genes (33):
- CACNA1D (calcium voltage-gated channel subunit alpha1 D)
- POLI (DNA polymerase iota)
- CCDC141 (coiled-coil domain containing 141)
- UMODL1 (uromodulin like 1)
- CA5A (carbonic anhydrase 5A)
- PDE11A (phosphodiesterase 11A)
- CPNE5 (copine 5)
- SNX9 (sorting nexin 9)
- CELSR1 (cadherin EGF LAG seven-pass G-type receptor 1)
- SYT10 (synaptotagmin 10)
- CD46 (CD46 molecule)
- CYTH3 (cytohesin 3)
- KIAA1755 (KIAA1755)
- CEP85L (centrosomal protein 85L)
- RGS6 (regulator of G protein signaling 6)
- RBFOX1 (RNA binding fox-1 homolog 1)
- CACNA2D1 (calcium voltage-gated channel auxiliary subunit alpha2delta 1)
- FNDC3B (fibronectin type III domain containing 3B)
- TFPI (tissue factor pathway inhibitor)
- MYH6 (myosin heavy chain 6)
- AGMO (alkylglycerol monooxygenase)
- C1orf21 (chromosome 1 open reading frame 21)
- ANKS1B (ankyrin repeat and sterile alpha motif domain containing 1B)
- CHRM2 (cholinergic receptor muscarinic 2)
- FADS2 (fatty acid desaturase 2)
- EGLN3 (egl-9 family hypoxia inducible factor 3)
- FADS1 (fatty acid desaturase 1)
- CPNE8 (copine 8)
- NUBPL (NUBP iron-sulfur cluster assembly factor, mitochondrial)
- RFX4 (regulatory factor X4)
- NAP1L1 (nucleosome assembly protein 1 like 1)
- MARCHF1 (membrane associated ring-CH-type finger 1)
- MTSS1 (MTSS I-BAR domain containing 1)
